growing cell tip (GO:0035838)
Homo sapiens, miEAA, GO Annotations indirect mature

microRNAs (11):
- hsa-miR-128-3p
- hsa-miR-204-5p
- hsa-miR-211-5p
- hsa-miR-3124-3p
- hsa-miR-4540
- hsa-miR-483-3p
- hsa-miR-6832-3p
- hsa-miR-6838-3p
- hsa-miR-6844
- hsa-miR-877-5p
- hsa-miR-9-5p
